MUC22 (mucin 22) (part 1 of 2)
Homo sapiens, TFLink, small- and large-scale evidence

Targets (6063):
A1BG, AAAS, AAGAB, AAK1, AAMP, AANAT, AARS1, AASDHPPT, AATF, ABAT, ABCA2, ABCA3, ABCA5, ABCA7, ABCB10, ABCB8, ABCB9, ABCD1, ABCD3, ABCD4, ABCE1, ABCF1, ABCF2, ABCF3, ABHD11,
ABHD12, ABHD14B, ABHD16A, ABHD17A, ABHD17B, ABHD18, ABHD2, ABHD3, ABHD5, ABHD8, ABITRAM, ABLIM2, ABRAXAS1, ABT1, ABTB2, ACAA1, ACACA, ACACB, ACAD10, ACAD8, ACAD9, ACADM, ACADS, ACAP2, ACAP3,
ACAT1, ACAT2, ACBD5, ACCS, ACD, ACER2, ACER3, ACHE, ACIN1, ACKR2, ACLY, ACO1, ACOT13, ACOT9, ACOX1, ACOX3, ACSL3, ACSL4, ACSL6, ACSS2, ACTB, ACTG1, ACTL6A, ACTL6B, ACTN1,
ACTN3, ACTN4, ACTR10, ACTR1B, ACTR3, ACTR3C, ACTR5, ACVR1, ACVR1B, ACVR2B, ACY1, ACYP1, ADAD2, ADAM10, ADAM15, ADAM17, ADAM9, ADAMTS10, ADAMTS3, ADAMTS7, ADAMTSL2, ADAMTSL5, ADAP1, ADAT2, ADAT3,
ADCK5, ADCY9, ADD1, ADD3, ADGRB3, ADGRE3, ADGRF3, ADGRV1, ADIPOR1, ADISSP, ADK, ADORA2A, ADPRM, ADRM1, ADSS2, AEBP1, AEN, AFAP1, AFDN, AFF1, AFF4, AFG3L2, AFMID, AGAP3, AGBL3,
AGBL5, AGFG2, AGL, AGO1, AGO2, AGO3, AGPAT2, AGPS, AGRN, AGTPBP1, AHCY, AHCYL1, AHCYL2, AHDC1, AHI1, AHNAK2, AHSA2P, AIFM1, AIG1, AIP, AIRIM, AK2, AK3, AK7, AK9,
AKAP1, AKAP8, AKAP8L, AKAP9, AKIRIN1, AKR1D1, AKR7A2, AKT1S1, AKT2, AKTIP, ALAD, ALDH18A1, ALDH1A2, ALDH1B1, ALDH3B1, ALDH3B2, ALDH4A1, ALDH6A1, ALDH9A1, ALDOA, ALDOC, ALG1, ALG12, ALG3, ALG6,
ALK, ALKBH4, ALKBH6, ALKBH7, ALMS1, ALS2CL, ALYREF, AMACR, AMD1, AMFR, AMMECR1, AMN1, AMPD3, AMZ2, ANAPC10, ANAPC11, ANAPC16, ANAPC2, ANAPC4, ANAPC5, ANGPTL6, ANK1, ANKHD1, ANKHD1-EIF4EBP3, ANKLE2,
ANKMY2, ANKRA2, ANKRD10, ANKRD11, ANKRD12, ANKRD13D, ANKRD16, ANKRD17, ANKRD23, ANKRD27, ANKRD28, ANKRD31, ANKRD34A, ANKRD37, ANKRD39, ANKRD46, ANKRD50, ANKRD52, ANKRD9, ANKS3, ANKS6, ANLN, ANO10, ANP32B, ANP32E,
ANPEP, ANTKMT, ANXA11, ANXA2, ANXA4, ANXA5, ANXA7, AOPEP, AP1AR, AP1B1, AP1M1, AP1S1, AP1S2, AP2A1, AP2A2, AP2B1, AP2M1, AP3B1, AP3D1, AP3M2, AP3S2, AP4B1, AP4M1, AP4S1, APAF1,
APBA3, APC, APC2, APEH, APEX1, APH1A, APIP, APLP1, APLP2, APMAP, APOBEC3C, APOBEC3D, APOL4, APPL1, APPL2, APTX, AQP11, AQR, ARAP1, ARAP3, ARC, ARF1, ARF4, ARF5, ARF6,
ARFGAP1, ARFGAP2, ARFGAP3, ARFGEF1, ARFGEF2, ARFIP1, ARFIP2, ARFRP1, ARG2, ARHGAP11B, ARHGAP12, ARHGAP17, ARHGAP18, ARHGAP22, ARHGAP24, ARHGAP26, ARHGAP27, ARHGAP28, ARHGAP33, ARHGAP4, ARHGAP45, ARHGAP5, ARHGEF1, ARHGEF11, ARHGEF16,
ARHGEF18, ARHGEF19, ARHGEF37, ARID1A, ARID1B, ARID2, ARID3B, ARID5A, ARIH1, ARIH2, ARL13B, ARL14EP, ARL16, ARL2, ARL2-SNX15, ARL2BP, ARL3, ARL4A, ARL5A, ARL6IP1, ARL6IP6, ARL8B, ARMC10, ARMC2, ARMC5,
ARMC6, ARNT, ARPC1A, ARPC5, ARPC5L, ARRB2, ARRDC1, ARRDC3, ARRDC4, ARSA, ART5, ARV1, ARVCF, ASAH1, ASAP3, ASB13, ASB6, ASB7, ASB8, ASCC1, ASCC2, ASDURF, ASF1A, ASF1B, ASH2L,
ASL, ASMTL, ASNS, ASNSD1, ASPH, ASPSCR1, ASTN2, ASXL1, ASXL2, ATAD2, ATAD2B, ATAD3A, ATAD3B, ATF2, ATF3, ATF5, ATF6B, ATF7, ATF7-NPFF, ATF7IP2, ATG10, ATG13, ATG16L2, ATG2A, ATG4A,
ATG4D, ATG5, ATG7, ATIC, ATL1, ATL3, ATM, ATMIN, ATOSB, ATOX1, ATP11A, ATP11B, ATP13A1, ATP13A2, ATP13A3, ATP13A4, ATP1A1, ATP1B1, ATP1B2, ATP1B3, ATP23, ATP2A1, ATP2A2, ATP2A3, ATP2B1,
ATP2B4, ATP2C1, ATP5F1C, ATP5F1D, ATP5F1E, ATP5IF1, ATP5MC1, ATP5MC2, ATP5MC3, ATP5ME, ATP5MF, ATP5MF-PTCD1, ATP5MK, ATP5PD, ATP5PF, ATP5PO, ATP6AP1, ATP6V0A1, ATP6V0A2, ATP6V0C, ATP6V0E1, ATP6V0E2, ATP6V1B2, ATP6V1E1, ATP6V1E2,
ATP6V1F, ATP6V1G1, ATP8A1, ATP8B3, ATP9B, ATPAF1, ATPAF2, ATR, ATRAID, ATRIP, ATRN, ATXN1L, ATXN7L1, ATXN7L3, AUH, AUNIP, AUP1, AURKA, AURKAIP1, AVL9, AVPI1, AXDND1, AXIN1, AZI2, AZIN1,
AZIN2, B3GALNT2, B3GALT4, B3GALT6, B3GAT3, B3GNT8, B4GALT1, B4GALT4, B9D1, BABAM2, BACH1, BAD, BAG1, BAG3, BAG6, BAHCC1, BAHD1, BAIAP2, BAIAP2L1, BAIAP3, BAK1, BAMBI, BANP, BAP18, BARD1,
BAX, BAZ1B, BAZ2A, BBC3, BBIP1, BBLN, BBOF1, BBS12, BBS5, BBS7, BBS9, BCAP29, BCAP31, BCAR1, BCAS3, BCAT2, BCKDHA, BCKDHB, BCL10, BCL2L1, BCL2L11, BCL2L12, BCL2L13, BCL3, BCL7B,
BCL7C, BCL9, BCL9L, BCLAF1, BCORL1, BCR, BECN1, BEND3, BEND6, BET1L, BFAR, BFSP1, BHLHE40, BICD1, BICD2, BICDL1, BICRA, BICRAL, BIN1, BIRC2, BIRC6, BLM, BLMH, BLOC1S3, BLOC1S5,
BLOC1S5-TXNDC5, BLTP2, BLTP3A, BLTP3B, BLVRA, BLVRB, BMERB1, BMF, BMI1, BMP2K, BMP6, BMPR1A, BMPR2, BNIP2, BNIP3, BNIP3L, BOD1L1, BOLA3, BOP1, BORA, BORCS5, BORCS8, BPGM, BRAP, BRAT1,
BRCA1, BRCC3, BRD2, BRD3, BRD3OS, BRD7, BRF1, BRF2, BRI3, BRIX1, BRK1, BRME1, BRMS1, BRMS1L, BROX, BRPF1, BRPF3, BRSK2, BSDC1, BSG, BSN, BTBD1, BTBD10, BTBD2, BTBD7,
BTD, BTF3, BTF3L4, BTG1, BTG2, BTG3, BTK, BUB1, BUB3, BUD31, BZW2, C11orf21, C11orf24, C11orf68, C11orf71, C11orf91, C14orf119, C14orf93, C15orf40, C16orf95, C17orf100, C17orf58, C17orf67, C17orf75, C18orf21,
C18orf32, C18orf54, C19orf25, C19orf38, C19orf44, C19orf47, C19orf48P, C19orf73, C19orf81, C1GALT1, C1GALT1C1, C1orf122, C1orf159, C1orf167, C1orf174, C1orf35, C1orf50, C1orf74, C1QL1, C1QTNF6, C21orf58, C22orf39, C2CD2, C2CD2L, C2CD3,
C2orf15, C2orf42, C2orf76, C2orf92, C3, C3orf86P, C4orf33, C4orf36, C4orf46, C5orf15, C5orf24, C5orf34, C6orf120, C6orf47, C6orf62, C6orf89, C7orf25, C8G, C8orf44, C8orf76, C8orf88, C9orf43, C9orf78, C9orf85, CA11,
CA13, CA5B, CA8, CAB39, CAB39L, CABIN1, CABLES2, CACFD1, CACNA1B, CACNA1G, CACTIN, CACUL1, CAD, CALCOCO1, CALM1, CALM2, CALM3, CALR, CALR3, CALU, CAMK2G, CAMKK1, CAMKK2, CAMLG, CAMSAP1,
CAMTA1, CAND2, CANX, CAP1, CAPN1, CAPN10, CAPN15, CAPN5, CAPN7, CAPNS1, CAPRIN1, CAPRIN2, CAPZA1, CAPZA2, CAPZB, CARD19, CARD8, CARHSP1, CARM1, CARMIL2, CARNMT1, CARS1, CARS2, CASC3, CASK,
CASKIN2, CASP2, CASP3, CASP9, CAST, CASTOR1, CASTOR3P, CASZ1, CAT, CATSPERD, CATSPERG, CAV1, CBFA2T2, CBFA2T3, CBLB, CBLL1, CBLN1, CBR1, CBR4, CBX1, CBX3, CBX4, CBX5, CBX6, CBX8,
CC2D1A, CC2D1B, CCAR1, CCDC107, CCDC116, CCDC12, CCDC125, CCDC126, CCDC127, CCDC137, CCDC138, CCDC14, CCDC146, CCDC148, CCDC15, CCDC150, CCDC159, CCDC163, CCDC167, CCDC18, CCDC183, CCDC186, CCDC188, CCDC24, CCDC25,
CCDC32, CCDC34, CCDC47, CCDC51, CCDC6, CCDC61, CCDC71L, CCDC78, CCDC8, CCDC82, CCDC83, CCDC85C, CCDC86, CCDC87, CCDC88A, CCDC88B, CCDC9, CCDC90B, CCDC91, CCDC92, CCHCR1, CCM2, CCNB1, CCND3, CCNDBP1,
CCNE1, CCNE2, CCNF, CCNG1, CCNG2, CCNH, CCNJ, CCNK, CCNL1, CCNL2, CCNQ, CCNT1, CCNT2, CCNYL1, CCPG1, CCS, CCSAP, CCSER2, CCT2, CCT6A, CCT7, CCT8, CD164L2, CD19, CD2BP2,
CD46, CD47, CD55, CD58, CD59, CD63, CD82, CD99L2, CDAN1, CDC14A, CDC20, CDC25A, CDC25C, CDC26, CDC27, CDC34, CDC37, CDC37L1, CDC42, CDC42BPA, CDC42BPB, CDC42EP2, CDC42EP4, CDC42SE1, CDC42SE2,
CDC45, CDC6, CDC73, CDCA2, CDCA3, CDCA8, CDH15, CDH24, CDHR2, CDHR3, CDIPT, CDK1, CDK10, CDK11A, CDK13, CDK16, CDK19, CDK2, CDK2AP2, CDK4, CDK5, CDK5R1, CDK5RAP3, CDK6, CDKL3,
CDKN1A, CDKN1C, CDKN2AIP, CDKN2C, CDKN2D, CDKN3, CDNF, CDON, CDPF1, CDR2, CDS1, CDT1, CDV3, CDYL, CEBPG, CELF1, CEMP1, CENATAC, CENPC, CENPI, CENPK, CENPM, CENPO, CENPQ, CENPS,
CENPS-CORT, CENPT, CENPU, CENPX, CEP104, CEP120, CEP131, CEP152, CEP164, CEP170, CEP19, CEP192, CEP20, CEP250, CEP290, CEP295, CEP350, CEP43, CEP55, CEP57, CEP57L1, CEP68, CEP70, CEP72, CEP76,
CEP83, CEP85, CEP89, CEP95, CEPT1, CERS5, CERT1, CETN2, CFAP119, CFAP184, CFAP20, CFAP210, CFAP410, CFAP58, CFAP68, CFAP97, CFL1, CGB2, CGRRF1, CHAF1A, CHAF1B, CHAMP1, CHCHD1, CHCHD2, CHCHD3,
CHCHD4, CHCHD6, CHCHD7, CHCT1, CHD1L, CHD2, CHD6, CHD7, CHD8, CHD9, CHFR, CHIC2, CHID1, CHKA, CHKB, CHKB-CPT1B, CHLSN, CHML, CHMP1A, CHMP1B, CHMP3, CHMP4A, CHMP4B, CHMP5, CHP1,
CHPF, CHPT1, CHRAC1, CHRNA4, CHRNA5, CHST11, CHST12, CHTF18, CHTOP, CHURC1, CHURC1-FNTB, CIAO1, CIAPIN1, CIB1, CIC, CILK1, CIPC, CIRBP, CISD1, CISD2, CISD3, CISH, CIT, CITED4, CKAP2L,
CKAP5, CKB, CKLF, CKLF-CMTM1, CKM, CKS2, CLASP2, CLBA1, CLCC1, CLCN3, CLCN5, CLCN6, CLCNKB, CLDN12, CLDN23, CLDN6, CLDND1, CLEC16A, CLIC1, CLIC4, CLIP2, CLK2, CLK3, CLK4, CLN5,
CLN8, CLOCK, CLP1, CLPP, CLPTM1, CLPX, CLSPN, CLTA, CLTB, CLUH, CLUL1, CMAS, CMC1, CMC2, CMC4, CMIP, CMTM4, CMTR1, CMTR2, CNBD2, CNBP, CNDP2, CNEP1R1, CNGA4, CNIH1,
CNNM2, CNNM3, CNOT1, CNOT10, CNOT11, CNOT12, CNOT3, CNOT4, CNOT6, CNOT6L, CNOT8, CNOT9, CNPY2, CNPY3, CNST, CNTD1, CNTROB, COA3, COA4, COA5, COA7, COG2, COLEC11, COLGALT1, COMMD3,
COMMD3-BMI1, COMTD1, COPA, COPB1, COPB2, COPS4, COPS5, COPS7A, COPS8, COPZ1, COQ10B, COQ8A, COQ8B, COQ9, CORO1A, CORO1C, CORO2A, CORO7, CORO7-PAM16, COTL1, COX14, COX18, COX19, COX20, COX4I1,
COX5A, COX5B, COX6A1, COX6B1, COX7A2L, COXFA4, CPAP, CPD, CPEB2, CPEB3, CPEB4, CPLANE2, CPOX, CPQ, CPSF1, CPSF3, CPSF4, CPSF6, CPT2, CPTP, CR1L, CRACR2B, CRAMP1, CRAT, CRBN,
CREB1, CREB3L2, CREBBP, CREBRF, CREG1, CRELD1, CRELD2, CRIPAK, CRIPT, CRISPLD2, CRK, CRKL, CRLF1, CRLF3, CRLS1, CROT, CRTAP, CRTC1, CRTC2, CRY1, CRY2, CRYBG2, CRYBG3, CRYZL1, CS,
CSAD, CSDE1, CSE1L, CSGALNACT2, CSNK1A1, CSNK1E, CSNK1G1, CSNK1G2, CSNK2A1, CSNK2A2, CSNK2B, CSPG5, CSPP1, CSRNP1, CSRNP2, CSRP2, CSTB, CSTF1, CT55, CTBP1, CTC1, CTCF, CTDNEP1, CTDP1, CTDSP1,
CTDSPL2, CTH, CTNNA2, CTNNAL1, CTNNBIP1, CTNNBL1, CTNS, CTPS1, CTSB, CTSH, CTSV, CTTN, CTTNBP2NL, CTU2, CUL1, CUL3, CUL5, CUL7, CUL9, CUTA, CUX1, CXCL2, CXorf38, CYB5A, CYB5D1,
CYB5D2, CYB5R4, CYBA, CYBC1, CYBRD1, CYC1, CYCS, CYLD, CYP20A1, CYP2R1, CYP46A1, CYP4F3, CYREN, CYRIB, CYSTM1, CYTH1, CYTH2, CYTH3, CZIB, D2HGDH, DAAM1, DAB1, DACT3, DAG1, DALRD3,
DAXX, DAZAP1, DBF4, DBI, DBNL, DBP, DBT, DCAF11, DCAF12, DCAF15, DCAF16, DCAF17, DCAF4, DCAF5, DCAF6, DCAKD, DCBLD2, DCK, DCLRE1B, DCP1B, DCP2, DCPH1, DCTN2, DCTN5, DCTPP1,
DCUN1D1, DCUN1D2, DCUN1D4, DCUN1D5, DCXR, DDA1, DDB1, DDI2, DDIT3, DDIT4, DDOST, DDX10, DDX19A, DDX19B, DDX23, DDX39B, DDX41, DDX42, DDX46, DDX5, DDX51, DDX56, DDX59, DEAF1, DECR2,
DEDD, DEDD2, DEF6, DEGS1, DEK, DENND1A, DENND2A, DENND2C, DENND3, DENND4A, DENND4B, DENND6A, DENR, DEPDC1, DEPDC5, DEPTOR, DERL3, DESI1, DESI2, DET1, DEXI, DFFB, DGAT1, DGAT2, DGCR2,
DGCR6L, DGCR8, DGKA, DGKE, DGKQ, DGKZ, DGLUCY, DGUOK, DHCR24, DHCR7, DHDDS, DHDH, DHFR, DHODH, DHRS11, DHRS12, DHRS13, DHRS7, DHTKD1, DHX30, DHX34, DHX35, DHX38, DHX58, DHX9,
DIABLO, DIAPH1, DIAPH3, DICER1, DIDO1, DIMT1, DIP2A, DIPK1A, DIS3, DIS3L, DIXDC1, DKC1, DKKL1, DLAT, DLC1, DLD, DLG2, DLG3, DLG4, DLGAP4, DLL1, DLX1, DMAC2, DMAC2L, DMTF1,
DMWD, DMXL2, DNAAF1, DNAAF3, DNAAF5, DNAAF8, DNAH14, DNAI1, DNAI4, DNAJA1, DNAJB1, DNAJB11, DNAJB14, DNAJB2, DNAJB5, DNAJB9, DNAJC1, DNAJC11, DNAJC14, DNAJC16, DNAJC17, DNAJC21, DNAJC25, DNAJC25-GNG10, DNAJC27,
DNAJC3, DNAJC4, DNAJC5, DNAJC6, DNAJC7, DNAL4, DNASE1, DNASE1L1, DNLZ, DNM1, DNM1L, DNM3, DNMT1, DNMT3B, DNPEP, DOCK11, DOCK2, DOCK4, DOHH, DOLPP1, DONSON, DOP1B, DOT1L, DPAGT1, DPF1,
DPF2, DPF3, DPH2, DPH3, DPH7, DPM2, DPP3, DPP9, DPY19L1, DPY19L3, DPY30, DRAM2, DRAP1, DRC10, DRC9, DRG1, DSCR4, DSCR8, DSN1, DST, DSTN, DTD1, DTD2, DTL, DTNB,
DTNBP1, DTWD1, DTWD2, DTYMK, DUS1L, DUS3L, DUSP1, DUSP10, DUSP11, DUSP12, DUSP14, DUSP16, DUSP18, DUSP23, DUSP3, DUSP7, DUSP8, DVL1, DXO, DYNC1H1, DYNC1LI1, DYNC1LI2, DYNC2I1, DYNC2I2, DYNLL1,
DYNLL2, DYNLT1, DYNLT2, DYNLT2B, DYNLT4, DYRK1A, DYRK1B, DYRK3, DYSF, E2F1, E2F3, E2F4, E2F7, E2F8, E4F1, EAF2, EAPP, EARS2, EBAG9, EBF1, EBP, ECD, ECE1, ECE2, ECI1,
ECI2, ECSIT, ECT2, EDEM1, EDEM2, EDEM3, EDF1, EDRF1, EEA1, EEF1A1, EEF1AKMT2, EEF1AKMT4, EEF1AKMT4-ECE2, EEF1B2, EEF1D, EEF1G, EEF2K, EEF2KMT, EEIG1, EEPD1, EFCAB11, EFCAB12, EFCAB13, EFCAB14, EFEMP2,
EFHB, EFHC1, EFHD2, EFL1, EFNA1, EFNB2, EFR3B, EGLN2, EGR1, EHBP1, EHD1, EHD4, EHHADH, EHMT1, EI24, EID1, EID2B, EIF1, EIF1AX, EIF1B, EIF2A, EIF2AK1, EIF2B1, EIF2B2, EIF2B3,
EIF2B4, EIF2D, EIF2S2, EIF3D, EIF3G, EIF3J, EIF3K, EIF3M, EIF4A1, EIF4A3, EIF4B, EIF4E2, EIF4EBP2, EIF4EBP3, EIF4G1, EIF4G2, EIF4G3, EIF4H, EIF5, EIF5A, EIF5A2, EIF5B, EIPR1, ELAC1, ELAPOR2,
ELAVL1, ELF2, ELK1, ELK4, ELL, ELL2, ELMO2, ELMOD2, ELMOD3, ELOC, ELOF1, ELOVL1, ELOVL3, ELP1, ELP4, ELP5, ELP6, EMC1, EMC10, EMC2, EMC3, EMC6, EMC8, EMC9, EMD,
EME2, EML1, EML2, EML3, EML4, EML5, EML6, EMP3, ENDOD1, ENDOG, ENGASE, ENHO, ENKUR, ENO1, ENOPH1, ENOSF1, ENSA, ENTPD4, ENTPD5, ENTPD6, ENTPD7, ENTREP3, ENY2, EOLA1, EOLA2,
EP300, EP400, EP400P1, EPAS1, EPB41, EPB41L2, EPB41L3, EPB41L5, EPC1, EPC2, EPG5, EPHB6, EPHX2, EPN1, EPOR, EPRS1, EPS15L1, EPS8L1, EPS8L2, ERAP1, ERBIN, ERCC1, ERCC2, ERCC6, ERCC6L2,
ERI1, ERI3, ERICH1, ERLIN1, ERLIN2, ERMAP, ERMARD, ERN1, ERO1B, ERP29, ERP44, ERRFI1, ERV3-1, ERVK3-1, ESCO1, ESCO2, ESD, ESPL1, ESPN, ESRRA, ESS2, ESYT1, ESYT2, ETF1, ETFA,
ETFB, ETFBKMT, ETFDH, ETNK1, ETS2, ETV1, ETV2, ETV3, ETV5, EVI5, EVI5L, EVL, EXD1, EXOC2, EXOC3L2, EXOC7, EXOC8, EXOG, EXOSC4, EXOSC5, EXOSC6, EXTL3, EYA3, EZH1, EZH2,
F12, F8, FA2H, FAAP100, FAAP20, FAAP24, FADS1, FADS2, FADS3, FAF1, FAF2, FAH, FAHD2A, FAM107B, FAM110A, FAM111A, FAM114A1, FAM114A2, FAM117A, FAM117B, FAM120A, FAM120AOS, FAM120B, FAM135A, FAM13A,
FAM149B1, FAM162A, FAM168A, FAM168B, FAM171A2, FAM174C, FAM177A1, FAM185A, FAM193A, FAM199X, FAM20B, FAM217B, FAM219A, FAM220A, FAM222A, FAM222B, FAM227B, FAM228B, FAM229B, FAM234A, FAM241B, FAM32A, FAM3A, FAM3C, FAM53A,
FAM53B, FAM53C, FAM76A, FAM76B, FAM78B, FAM86B1, FAM86B2, FAM86C1P, FAM8A1, FAM91A1, FANCA, FANCB, FANCC, FANCE, FANCG, FANCI, FAR1, FARP2, FASN, FASTK, FASTKD3, FAU, FBF1, FBH1, FBL,
FBRS, FBRSL1, FBXL12, FBXL13, FBXL16, FBXL17, FBXL18, FBXL19, FBXL20, FBXL4, FBXL5, FBXL8, FBXL9P, FBXO11, FBXO2, FBXO21, FBXO22, FBXO24, FBXO25, FBXO27, FBXO28, FBXO3, FBXO30, FBXO31, FBXO34,
FBXO4, FBXO42, FBXO45, FBXO46, FBXO5, FBXO6, FBXW11, FBXW2, FBXW5, FBXW7, FCHO1, FCHO2, FCSK, FDFT1, FDPS, FDXACB1, FEM1A, FEM1C, FER, FGD6, FGF5, FGFR1OP2, FGFR3, FGFR4, FGFRL1,
FGGY, FH, FHIP1A, FHIP1B, FHIT, FHL3, FHOD1, FIBP, FICD, FIG4, FILIP1L, FIRRM, FIS1, FITM2, FIZ1, FKBP14, FKBP15, FKBP2, FKBP3, FKBP4, FKBP5, FKBP7, FKBP8, FKBP9, FLNA,
FLOT1, FLVCR1, FLYWCH1, FLYWCH2, FMC1, FMNL3, FN3KRP, FNBP1L, FNBP4, FNDC11, FNIP1, FNIP2, FOSB, FOSL1, FOSL2, FOXA3, FOXK2, FOXL1, FOXN2, FOXO3, FOXO6, FOXQ1, FOXRED1, FPGT, FRG1,
FRS2, FRS3, FRYL, FSD1, FSD1L, FSTL3, FTH1, FTL, FTO, FUCA1, FUCA2, FUNDC1, FUNDC2, FXR2, FYCO1, FYN, FYTTD1, FZD1, FZD3, FZD4, FZD5, FZD8, FZD9, FZR1, G3BP1,
G3BP2, G6PC3, G6PD, GAA, GAB2, GABBR1, GABPA, GABRB3, GABRE, GABRQ, GADD45A, GADD45B, GAK, GALE, GALK2, GALNS, GALNT11, GALNT18, GALNT2, GAN, GANAB, GANC, GAPVD1, GAREM1, GAREM2,
GARIN5A, GARNL3, GART, GATA3, GATAD2A, GATAD2B, GATB, GATD1, GATD3B, GBA1, GBA2, GBX1, GCAT, GCC1, GCC2, GCDH, GCFC2, GCLC, GCLM, GCSH, GDAP2, GDE1, GDF11, GDF15, GDF5,
GDF9, GDI2, GDPD1, GDPD5, GDPGP1, GEMIN4, GEMIN5, GET1, GET3, GET4, GFER, GFOD1, GFUS, GGA1, GGA2, GGA3, GGCT, GGCX, GGH, GGNBP2, GGT7, GID4, GID8, GINM1, GINS2,
GINS4, GIPC1, GK, GK5, GLB1, GLB1L, GLB1L2, GLCCI1, GLCE, GLE1, GLI1, GLI4, GLIPR2, GLO1, GLRX2, GLRX5, GLT8D2, GLTP, GLUD1, GLUL, GLYR1, GM2A, GMCL1, GMDS, GMEB2,
GMIP, GMNN, GMPPB, GMPR, GMPS, GNA11, GNA12, GNA13, GNAI2, GNAQ, GNAZ, GNB1, GNB1L, GNB2, GNB4, GNE, GNG5, GNG7, GNL1, GNL2, GNPDA1, GNPNAT1, GNPTAB, GOLGA2, GOLGA3,
GOLGA4, GOLGA5, GOLGA7, GOLIM4, GON4L, GON7, GORASP2, GOT2, GP6, GPAA1, GPAM, GPANK1, GPAT4, GPATCH11, GPATCH2L, GPATCH8, GPBP1, GPBP1L1, GPC2, GPC5, GPCPD1, GPD1L, GPHN, GPHRA, GPHRB,
GPI, GPR137, GPR137C, GPR146, GPR155, GPR157, GPR21, GPR3, GPSM2, GPSM3, GPT2, GPX4, GRB2, GREP1, GRHL1, GRHPR, GRINA, GRK4, GRK6, GRM4, GRM6, GRN, GRPEL1, GRSF1, GSDMA,
GSDMD, GSE1, GSK3A, GSK3B, GSKIP, GSPT1, GSR, GSS, GSTA4, GSTM2, GSTM5, GSTP1, GSTZ1, GTF2A1, GTF2A2, GTF2E2, GTF2F1, GTF2H1, GTF2H3, GTF2H4, GTF2H5, GTF2I, GTF2IRD1, GTF3C1, GTF3C6,
GTPBP1, GTPBP2, GTPBP3, GTPBP4, GTPBP6, GTSE1, GTSF1, GUCD1, GUK1, GUSB, GVQW3, GXYLT1, GYG1, GYS1, GZF1, H1-4, H2AZ1, H2AZ2, H2BC4, H3-3A, H6PD, HABP4, HACD2, HACD3, HACE1,
HACL1, HACL2, HADH, HAGHL, HAPSTR1, HARBI1, HASPIN, HAT1, HAUS3, HAUS4, HAUS5, HAUS7, HAUS8, HBEGF, HBP1, HBS1L, HCFC1, HCFC1R1, HCFC2, HCN3, HDAC1, HDAC10, HDAC11, HDAC2, HDAC4,
HDAC6, HDGF, HDGFL2, HDIP1, HDLBP, HEATR5B, HEBP2, HECA, HECTD3, HELZ2, HEPH, HERC5, HERPUD1, HERPUD2, HES4, HES6, HEXB, HEXD, HEXIM1, HEY1, HEY2, HGH1, HGS, HHEX, HIBADH,
HIBCH, HIF1A, HIF1AN, HIGD1A, HIGD2A, HIKESHI, HILPDA, HINFP, HINT1, HINT3, HIP1, HIP1R, HIPK1, HIPK3, HIRA, HIRIP3, HIVEP1, HIVEP3, HK1, HK2, HLA-DMA, HLCS, HLF, HMBS, HMG20A,
HMG20B, HMGA1, HMGB1, HMGB2, HMGB3, HMGCR, HMGCS1, HMGN1, HMGN3, HMGN4, HMGXB3, HMOX2, HMX3, HNRNPA0, HNRNPA1, HNRNPA2B1, HNRNPA3, HNRNPAB, HNRNPD, HNRNPDL, HNRNPF, HNRNPH3, HNRNPL, HNRNPLL, HNRNPM,
HNRNPR, HNRNPU, HNRNPUL1, HOMER2, HOMEZ, HOOK2, HOXB9, HOXC13, HP1BP3, HPCA, HPCAL1, HPF1, HPS3, HPS4, HPS5, HPS6, HRAS, HROB, HS3ST3B1, HS6ST1, HSBP1, HSD11B1L, HSD17B11, HSD17B14, HSD17B4,
HSD17B6, HSD17B7, HSD17B8, HSDL1, HSDL2, HSF1, HSF2, HSF4, HSP90AA1, HSP90B1, HSPA13, HSPA14, HSPA1A, HSPA1B, HSPA1L, HSPA4L, HSPA5, HSPA8, HSPA9, HSPB1, HSPB6, HSPB7, HSPBP1, HSPD1, HSPE1,
HSPE1-MOB4, HSPG2, HTR5A, HTRA2, HTT, HUS1, HUWE1, HYAL1, HYAL3, HYCC1, HYKK, HYOU1, IARS1, IARS2, IBA57, ICAM2, ICAM3, ICAM5, ICE1, ICE2, ICMT, ID1, ID2, ID3, IDH1,
IDH2, IDH3A, IDH3G, IDI1, IDS, IER2, IER5, IER5L, IFFO2, IFNAR1, IFNAR2, IFNGR1, IFRD1, IFT122, IFT140, IFT172, IFT20, IFT25, IFT54, IFT57, IFT70B, IFT81, IGF1R, IGF2BP3, IGF2R,
IGFLR1, IGLV1-47, IGLV1-51, IGLV4-60, IGLV6-57, IGSF3, IGSF8, IKBIP, IKBKG, IL10RA, IL11RA, IL13RA1, IL17RA, IL17RC, IL17RD, IL18R1, IL1R1, IL23A, IL40, IL4I1, IL5, IL5RA, IL6ST, ILKAP, ILRUN,
IMMP1L, IMMP2L, IMMT, IMP3, IMP4, IMPA1, IMPA2, IMPACT, IMPDH1, INAFM1, INCENP, ING1, ING2, ING3, ING5, INKA2, INO80E, INPP5A, INPP5B, INPP5E, INPP5F, INPP5K, INPPL1, INS-IGF2, INSIG1,
INSIG2, INSR, INTS11, INTS13, INTS14, INTS15, INTS3, INTS4, INTS6, INTS8, INVS, IP6K2, IP6K3, IPMK, IPO11, IPO13, IPO5, IPO7, IPO9, IPPK, IQANK1, IQCB1, IQCH, IQCN, IQGAP1,
IQSEC1, IQSEC2, IQUB, IRAK1, IRAK4, IREB2, IRF1, IRF2, IRF2BPL, IRF3, IRF6, IRF9, IRGQ, IRS2, ISCA2, ISCU, ISG15, ISG20, ISG20L2, ISL2, ISOC1, ISOC2, IST1, ISYNA1, ITCH,
ITFG1, ITFG2, ITGA2B, ITGAE, ITGAV, ITGB1, ITGB1BP1, ITPK1, ITPKC, ITPR1, ITPR2, ITPRID2, ITSN1, IZUMO1, IZUMO4, JADE1, JAK1, JAKMIP1, JARID2, JMJD4, JMJD6, JMJD8, JOSD1, JOSD2, JPT1,
JPT2, JRKL, JSRP1, JTB, JUNB, JUND, JUP, KANK2, KANK3, KANSL1, KANSL2, KANSL3, KARS1, KAT6B, KAT7, KAT8, KATNA1, KATNBL1, KATNIP, KAZALD1, KBTBD2, KBTBD3, KBTBD6, KBTBD8, KCNAB2,
KCNC3, KCNH2, KCNH4, KCNH6, KCNIP2, KCNIP3, KCNK1, KCNK4, KCNK5, KCNN3, KCNQ2, KCTD13, KCTD16, KCTD18, KCTD2, KCTD20, KCTD21, KCTD5, KCTD6, KCTD7, KCTD9, KDM1A, KDM1B, KDM2A, KDM3A,
KDM3B, KDM4A, KDM4B, KDM6A, KDM7A, KDM8, KDSR, KEAP1, KGD4, KHDRBS1, KHK, KHSRP, KIAA0232, KIAA0319L, KIAA0513, KIAA1191, KIAA1328, KIAA1958, KIAA2013, KICS2, KIDINS220, KIF14, KIF18A, KIF1B, KIF20B,
KIF21A, KIF21B, KIF22, KIF27, KIF2A, KIF2C, KIF3A, KIF4A, KIF9, KIFAP3, KIFC1, KIFC2, KIFC3, KIN, KISS1R, KIZ, KLC2, KLC4, KLF10, KLF11, KLF13, KLF15, KLF16, KLF3, KLF5,
KLF6, KLHDC10, KLHDC3, KLHL11, KLHL12, KLHL18, KLHL21, KLHL22, KLHL23, KLHL24, KLHL25, KLHL26, KLHL27, KLHL32, KLHL5, KLHL7, KLHL8, KLK2, KLK4, KLK8, KMT2A, KMT2B, KMT2C, KMT2D, KMT2E,
KMT5A, KMT5C, KNTC1, KPNA3, KPNA4, KPNA5, KPNB1, KRABD3, KRAS, KRCC1, KREMEN1, KREMEN2, KRI1, KRT8, KSR1, KXD1, KYAT1, KYAT3, L2HGDH, L3MBTL1, L3MBTL2, LACTB, LACTB2, LAMA5, LAMTOR1,
LAMTOR2, LAMTOR3, LAMTOR4, LAP3, LARGE2, LARP1, LARP1B, LARP4B, LARS2, LASP1, LBR, LCA5, LCA5L, LCN2, LCORL, LDAF1, LDAH, LDB1, LDHA, LDLR, LDLRAP1, LEFTY2, LEMD1, LEMD2, LEMD3,
LEPR, LEPROT, LETM1, LFNG, LGALS1, LHX6, LIAS, LIAT1, LIFR, LIG3, LIMA1, LIMK1, LIMS2, LIN37, LIN52, LIN54, LIN9, LINS1, LIPT1, LIPT2, LIX1L, LLGL1, LLGL2, LMAN1, LMAN2L,
LMBR1, LMBR1L, LMBRD1, LMBRD2, LMF1, LMF2, LMLN, LMNA, LMNB1, LMNTD2, LMO4, LMTK2, LNPEP, LNPK, LNX2, LOC102724159, LOC730098, LONP1, LPCAT3, LPCAT4, LPIN2, LPIN3, LRATD2, LRCH4, LRFN4,
LRG1, LRIF1, LRIG1, LRIG2, LRP10, LRP11, LRP2BP, LRP3, LRRC14, LRRC20, LRRC23, LRRC24, LRRC27, LRRC28, LRRC37A3, LRRC40, LRRC41, LRRC42, LRRC45, LRRC46, LRRC47, LRRC59, LRRC71, LRRC73, LRRC74B,
LRRC8A, LRRC8B, LRRC8D, LRRC8E, LRRFIP1, LRRFIP2, LRRIQ3, LRTOMT, LRWD1, LSM10, LSM11, LSM12, LSM14A, LSM14B, LSM4, LSM5, LSM7, LSM8, LSR, LSS, LTAP1, LTBP3, LTBP4, LTBR, LTN1,
LTO1, LTV1, LUC7L2, LUC7L3, LUZP1, LYL1, LYN, LYPD5, LYPLA1, LYPLAL1, LYRM9, LYSMD1, LYSMD3, LYST, LZTR1, LZTS1, MACF1, MACIR, MACO1, MACROD1, MACROH2A1, MAD2L1, MAD2L1BP, MADCAM1, MADD,
MAF1, MAFA, MAFF, MAFG, MAFK, MAGED2, MAGEF1, MAGI3, MAK, MALSU1, MAML1, MAML2, MAN1A1, MAN1A2, MAN1B1, MAN1C1, MAN2A1, MAN2A2, MAN2B1, MAN2B2, MAN2C1, MANF, MAP1A, MAP1LC3B, MAP2K1,
MAP2K2, MAP2K3, MAP2K7, MAP3K11, MAP3K12, MAP3K14, MAP3K2, MAP3K3, MAP3K9, MAP4, MAP4K1, MAP4K2, MAP4K3, MAP4K5, MAP6D1, MAPK1, MAPK13, MAPK14, MAPK15, MAPK1IP1L, MAPK6, MAPK7, MAPK8, MAPK8IP3, MAPKAP1,
MAPKAPK2, MAPKAPK3, MAPKAPK5, MAPKBP1, MAPRE1, MAPRE2, MAPT, MARCHF2, MARCHF3, MARCHF5, MARCHF6, MARCHF7, MARCHF8, MARK2, MARK3, MARS2, MAST1, MAST2, MAST3, MASTL, MAT2B, MATCAP1, MATCAP2, MATR3, MAZ,
MBD1, MBD2, MBD3, MBD4, MBD6, MBLAC2, MBNL1, MBOAT1, MBOAT2, MBOAT7, MBTD1, MBTPS1, MCCC1, MCCC2, MCFD2, MCM10, MCM2, MCM3, MCM4, MCM6, MCM7, MCM8, MCM9, MCMBP, MCOLN1,
MCRIP1, MCRIP2, MCU, MCUB, MCUR1, MDC1, MDH1, MDH2, MDM2, MDM4, ME1, ME2, MEA1, MEAF6, MEAK7, MECP2, MECR, MED10, MED13, MED13L, MED14, MED15, MED21, MED26, MED29,
MED31, MED8, MEF2B, MEF2D, MEGF6, MEGF8, MEGF9, MEIG1, MEIOB, MELTF, MEN1, MEPCE, MESD, METAP1, METAP1D, METAP2, METRN, METTL13, METTL15, METTL18, METTL21A, METTL23, METTL26, METTL27, METTL5,
METTL8, MEX3B, MEX3D, MFAP3, MFAP3L, MFF, MFN2, MFSD1, MFSD11, MFSD12, MFSD8, MGA, MGAT1, MGAT2, MGAT4A, MGAT4B, MGRN1, MGST3, MIA3, MIB1, MIB2, MICAL2, MICALL2, MICOS10, MICOS10-NBL1,
MICOS13, MICU1, MICU2, MID1IP1, MIDN, MIEF1, MIEN1, MIER1, MIER2, MIF, MIF4GD, MIGA2, MIIP, MIMS2, MINDY1, MINDY2, MINDY4, MINK1, MIOS, MIR9-1HG, MIS18A, MISO1, MITF, MIX23, MKLN1,
MKNK1, MKNK2, MKRN1, MKRN2, MKS1, MLEC, MLF1, MLF2, MLLT1, MLLT10, MLX, MLXIP, MLXIPL, MLYCD, MMAB, MMACHC, MMADHC, MMD, MMP17, MMP24OS, MMS19, MMUT, MND1, MNMIP1, MNS1,
MNT, MNX1, MOB1A, MOB3A, MOCS2, MON1A, MORC2, MORC3, MORF4L1, MORN1, MOSPD1, MOSPD2, MOSPD3, MOV10L1, MPC1, MPC2, MPG, MPHOSPH6, MPHOSPH9, MPND, MPP1, MPRIP, MPV17, MPV17L2, MPZ,
MPZL1, MRGBP, MRM2, MRNIP, MROH1, MROH6, MRPL10, MRPL11, MRPL14, MRPL15, MRPL17, MRPL18, MRPL2, MRPL28, MRPL32, MRPL34, MRPL38, MRPL40, MRPL45, MRPL49, MRPL51, MRPL54, MRPL55, MRPL57, MRPS10,
MRPS12, MRPS14, MRPS15, MRPS18A, MRPS18B, MRPS2, MRPS23, MRPS24, MRPS25, MRPS26, MRPS27, MRPS33, MRPS34, MRPS35, MRPS5, MRPS6, MRPS7, MRPS9, MRRF, MRTFA, MRTO4, MSANTD4, MSH2, MSH3, MSH5,
MSH6, MSMO1, MSN, MSRB1, MST1R, MSTO1, MT-ND4, MT2A, MTA1, MTA2, MTCH1, MTCH2, MTCL1, MTCP1, MTERF1, MTERF3, MTERF4, MTF1, MTFR1, MTFR1L, MTFR2, MTG1, MTG2, MTHFD1L, MTHFD2L,
MTHFR, MTHFS, MTHFSD, MTIF2, MTIF3, MTM1, MTMR10, MTMR12, MTMR14, MTMR3, MTMR4, MTMR9, MTOR, MTPN, MTR, MTRES1, MTRF1L, MTRFR, MTRR, MTTP, MUC5B, MUS81, MUTYH, MVB12A, MVD
